# ivs

Organism: Homo sapiens
Source: Harmonizome dataset GeneRIF Biological Term Annotations
Set type: biological term
Association: gene-biological term associations from literature-supported statements describing functions of genes
Measurement: association by literature curation

Genes (23):
FANCA, DPYD, NPHS1, PTGFR, SLC26A4, EVC2, F7, LMNA, OPA1, EP300, HAND2-AS1, COMT, ATM, F2R, MTTP, HBB, NNMT, DDC, G6PD, PRSS1, GJB2, SLC19A1, MEN1
